# neuronal cell body

Organism: Caenorhabditis elegans
Source: Gene Ontology annotations
Aspect: cellular component
Evidence codes: IBA biological aspect of ancestor; IDA direct assay; IEA electronic annotation; IMP mutant phenotype

The portion of a neuron that includes the nucleus, but excludes cell projections such as axons and dendrites.

Genes annotated directly (126):
- aak-2 (5'-AMP-activated protein kinase catalytic subunit alpha-2): located in, IDA PMID:18408008
- abi-1 (SH3 domain-containing protein): located in, IDA PMID:19168673
- akt-1 (Serine/threonine-protein kinase akt-1): located in, IDA PMID:9716402; IEA
- apl-1 (Amyloid-beta-like protein): is active in, IBA | located in, IDA PMID:18706403
- aqp-6 (Aquaporin): located in, IDA PMID:17229810
- asna-1 (ATPase asna-1): located in, IDA PMID:17289575
- bicd-1 (Protein bicaudal D homolog): located in, IDA PMID:21205795
- casy-1 (Calsyntenin C-terminal domain-containing protein;Secreted calsyntenin-1): located in, IDA PMID:25035490
- cccp-1 (CARD domain-containing protein): located in, IDA PMID:24698274
- ced-10 (Ras-related protein ced-10): located in, IDA PMID:24625979
- ced-3 (Cell death protein 3 subunit p17): located in, IDA PMID:26074078
- ced-9 (Apoptosis regulator ced-9): located in, IDA PMID:26074078
- cha-1 (Choline O-acetyltransferase): located in, IDA PMID:18041778
- che-12 (Crescerin-like protein che-12): located in, IDA PMID:26378256
- che-6 (Cyclic nucleotide-binding domain-containing protein): located in, IDA PMID:23886944
- cho-1 (High-affinity choline transporter 1): located in, IDA PMID:16763028
- cil-7 (CILiary localization): located in, IDA PMID:26041936
- cng-1 (Cyclic nucleotide-binding domain-containing protein): located in, IDA PMID:23886944
- cng-2 (Cyclic nucleotide-binding domain-containing protein): located in, IDA PMID:23886944
- cni-1 (Protein cornichon homolog 1): located in, IDA (part of AVA) PMID:24094107
- daf-11 (Receptor-type guanylate cyclase daf-11;guanylate cyclase): located in, IDA PMID:10790386
- daf-18 (Phosphatidylinositol 3,4,5-trisphosphate 3-phosphatase and dual-specificity protein phosphatase daf-18): located in, IDA PMID:16950159
- daf-2 (Insulin-like receptor subunit beta;Protein kinase domain-containing protein;receptor protein-tyrosine kinase): located in, IDA PMID:25035490
- daf-9 (3-ketosteroid oxygenase;Cytochrome P450): located in, IDA PMID:11782415
- dkf-1 (Serine/threonine-protein kinase dkf-1): located in, IDA PMID:16613841
- dlk-1 (Mitogen-activated protein kinase kinase kinase dlk-1): located in, IDA PMID:19172179
- dmd-3 (Doublesex- and mab-3-related transcription factor dmd-3): located in, IDA PMID:22069471
- dyf-3 (Clusterin-associated protein 1 homolog): located in, IDA PMID:15713455
- dyf-5 (Serine/threonine-protein kinase dyf-5): located in, IDA PMID:17420466
- dyf-6 (Intraflagellar transport protein 46 homolog): located in, IDA PMID:16648645
- ebax-1 (SWIM-type domain-containing protein): located in, IDA (part of mechanosensory neuron; part of GABAergic neuron) PMID:24012004
- efn-4 (Ephrin-4): located in, IDA PMID:12403719
- egl-21 (Carboxypeptidase E): located in, IDA PMID:12657671
- elp-1 (Echinoderm microtubule-associated protein-like elp-1;HELP domain-containing protein): located in, IDA PMID:19014691
- elpc-1 (Elongator complex protein 1): located in, IDA PMID:19593383
- enu-3.1 (ENhancer of Uncoordination): is active in, IBA | located in, IDA PMID:21295567
- flp-17 (FMRF-Like Peptide): located in, IDA (part of BAG) PMID:24240097
- gcy-35 (Guanylate cyclase domain-containing protein;Soluble guanylate cyclase gcy-35): located in, IDA PMID:22022287
- gcy-36 (Soluble guanylate cyclase gcy-36): located in, IDA PMID:22022287
- gcy-9 (Receptor-type guanylate cyclase gcy-9): located in, IDA (part of BAG) PMID:24240097
- glr-1 (Glutamate receptor 1): located in, IDA (part of AVA) PMID:24094107; IDA PMID:9753322
- gpa-1 (Guanine nucleotide-binding protein alpha-1 subunit): located in, IEA
- gpa-13 (Guanine nucleotide-binding protein alpha-13 subunit): located in, IDA PMID:15342507
- gpa-2 (Guanine nucleotide-binding protein alpha-2 subunit): located in, IDA PMID:15342507; IEA
- gpa-3 (Guanine nucleotide-binding protein alpha-3 subunit): located in, IDA PMID:15342507; IEA
- gpa-5 (Guanine nucleotide-binding protein alpha-5 subunit): located in, IDA PMID:15342507
- gpa-6 (Guanine nucleotide-binding protein alpha-6 subunit): located in, IDA PMID:15342507
- gpb-2 (Guanine nucleotide-binding protein subunit beta-2): located in, IDA PMID:11250150
- hen-1 (HEsitatioN behavior): located in, IDA PMID:12062106
- ift-20 (Intraflagellar transport protein 20 homolog): located in, IDA PMID:23444385
- inpp-5K (Inositol polyphosphate 5-phosphatase): located in, IDA PMID:19781942
- ire-1 (Serine/threonine-protein kinase;non-specific serine/threonine protein kinase): is active in, IMP PMID:23791175
- irk-1 (Inward rectifier potassium channel irk-1): located in, IMP PMID:23152612
- jkk-1 (Dual specificity mitogen-activated protein kinase kinase jkk-1): located in, IDA PMID:10393177
- jnk-1 (Stress-activated protein kinase jnk-1): located in, IDA PMID:10393177
- kel-8 (BACK domain-containing protein;BTB domain-containing protein;Kelch-like protein 8): located in, IDA PMID:16394099
- kin-10 (Casein kinase II subunit beta): located in, IDA PMID:16481400
- kin-3 (Casein kinase II subunit alpha): located in, IDA PMID:16481400
- klp-4 (Kinesin motor domain-containing protein): located in, IDA PMID:22855524
- klp-6 (Kinesin-like protein): located in, IDA PMID:15753033
- kpc-1 (Furin-like protease kpc-1): located in, IDA PMID:23932402
- let-92 (Serine/threonine-protein phosphatase 2A catalytic subunit): located in, IDA PMID:20392746
- lev-1 (Acetylcholine receptor subunit beta-type lev-1): located in, IDA PMID:16466809; IEA
- lgc-55 (Ligand-Gated ion Channel): located in, IDA PMID:19477154
- lgg-1 (Protein lgg-1): located in, IDA PMID:30880001
- lin-10 (Protein lin-10): located in, IDA PMID:10359617; IDA PMID:22252129
- lite-1 (High-energy light unresponsive protein 1): is active in, IBA | located in, IDA PMID:18687026
- lnp-1 (Endoplasmic reticulum junction formation protein lunapark;Endoplasmic reticulum junction formation protein lunapark-1): located in, IDA PMID:18279315
- lov-1 (Location of vulva defective 1): located in, IDA PMID:10517638
- lrk-1 (Leucine-rich repeat serine/threonine-protein kinase 1): located in, IDA PMID:17346966
- maco-1 (Macoilin): located in, IDA PMID:21437263
- madd-2 (E3 ubiquitin-protein ligase TRIM9): located in, IDA PMID:20627077
- mec-12 (Detyrosinated tubulin alpha-3 chain): located in, IDA PMID:20829795
- mec-18 (AMP-binding domain-containing protein): located in, IDA PMID:25575561
- mec-7 (Tubulin beta-1 chain): located in, IDA PMID:7983175
- mig-13 (Abnormal cell migration protein 13): located in, IDA PMID:10412978
- mod-1 (Serotonin-gated chloride channel mod-1): located in, IDA PMID:11100728
- nape-1 (N-acyl-phosphatidylethanolamine-hydrolyzing phospholipase D 1): is active in, IBA | located in, IDA PMID:25423491
- ncs-1 (Neuronal calcium sensor 1): located in, IDA PMID:11343658
- nipa-1 (Magnesium transporter NIPA2): located in, IDA PMID:19091982
- nlp-12 (Neuropeptide-Like Protein): located in, IDA PMID:18339709
- npr-1 (Neuropeptide receptor npr-1): located in, IDA PMID:12410311
- nsy-1 (Mitogen-activated protein kinase kinase kinase nsy-1;mitogen-activated protein kinase kinase kinase): located in, IDA PMID:15625192
- odr-10 (Serpentine receptor class r-10): located in, IDA PMID:8601313
- odr-3 (Guanine nucleotide-binding protein alpha-17 subunit): located in, IDA PMID:15342507; IEA
- osm-10 (Major sperm protein): located in, IDA PMID:10066248
- osm-3 (Osmotic avoidance abnormal protein 3): located in, IDA PMID:9950681
- osm-6 (Intraflagellar transport protein 52 C-terminal domain-containing protein): located in, IDA PMID:9475731
- pak-1 (Serine/threonine-protein kinase pak-1): located in, IDA PMID:9535804
- pat-3 (Integrin beta pat-3): located in, IDA PMID:7744961
- pcm-1 (Protein-L-isoaspartate O-methyltransferase): located in, IDA PMID:18977240
- pdk-1 (3-phosphoinositide-dependent protein kinase 1): located in, IDA PMID:10364160
- pdr-1 (E3 ubiquitin-protein ligase parkin;RBR-type E3 ubiquitin transferase;Ubiquitin-like domain-containing protein): located in, IDA PMID:16204351
- pef-1 (Serine/threonine-protein phosphatase with EF-hands pef-1): located in, IDA PMID:11312268
- pkc-2 (Protein kinase C;Protein kinase C-like 2): located in, IDA PMID:9045693
- pkd-2 (Polycystin-2): located in, IDA PMID:11553327; IDA PMID:12411744; IDA PMID:15563610; IDA PMID:16481400; 3 more
- qui-1 (Protein qui-1): located in, IDA PMID:14988722
- rab-10 (Ras-related protein Rab-10): located in, IDA PMID:17761527; IDA PMID:23100538
- rab-28 (Ras-related protein Rab-28): located in, IDA PMID:27930654
- rhgf-1 (Guanine nucleotide exchange factor): located in, IDA PMID:25359212
- ric-3 (Resistance to inhibitors of cholinesterase protein 3): located in, IDA PMID:11867529
- rig-6 (Contactin rig-6): located in, IDA PMID:23123963
- rund-1 (RUN domain-containing protein): located in, IDA PMID:24698274
- seb-3 (G_PROTEIN_RECEP_F2_4 domain-containing protein): located in, IDA PMID:22853648
- snf-11 (Transporter): located in, IDA PMID:16641366
- sphk-1 (Sphingosine kinase 1): located in, IDA (part of cholinergic neuron) PMID:22588719
- srd-23 (Serpentine Receptor, class D (Delta)): located in, IDA (part of ASK) PMID:24646679
- sru-38 (Serpentine Receptor, class T): located in, IDA (part of AWB) PMID:24646679
- stim-1 (Stromal interaction molecule 1): located in, IDA PMID:16966474
- sup-1 (Protein SUP-1): located in, IDA (part of cholinergic neuron) PMID:23051648
- tax-6 (Serine/threonine-protein phosphatase 2B catalytic subunit): located in, IDA PMID:11879652
- tdc-1 (Tyrosine decarboxylase): located in, IDA PMID:15848803
- tmc-1 (Transmembrane channel-like protein 1): located in, IDA (part of ASH) PMID:23364694
- trpa-1 (Ion transport domain-containing protein;Transient receptor potential cation channel subfamily A member 1 homolog): located in, IDA PMID:17450139
- trx-1 (Thioredoxin-1): located in, IDA PMID:16387300
- ubc-25 (Ubiquitin-conjugating enzyme E2 25): located in, IDA (part of ventral nerve cord; part of dorsal nerve cord; part of lateral nerve cord; part of muscle cell; existence overlaps WBls:0000058) PMID:12763049
- unc-104 (Kinesin-like protein unc-104): located in, IDA PMID:21079789
- unc-29 (Acetylcholine receptor subunit beta-type unc-29): located in, IDA PMID:16466809; IEA
- unc-31 (Calcium-dependent secretion activator): located in, IDA PMID:17553987
- unc-51 (Serine/threonine-protein kinase unc-51): located in, IDA PMID:16887826; IDA PMID:20392746; IDA PMID:7958904
- unc-64 (Syntaxin-1A homolog): located in, IDA PMID:9614171
- unc-69 (Short coiled-coil protein;Short coiled-coil protein homolog): located in, IDA PMID:16725058
- unc-76 (MitMem_reg domain-containing protein;UNC-76): located in, IDA PMID:16725058; IDA PMID:9096408
- unc-8 (Degenerin unc-8): located in, IDA PMID:9010209
- usp-46 (Ubiquitin carboxyl-terminal hydrolase 46): located in, IDA PMID:21273419
- vps-35 (Vacuolar protein sorting-associated protein 35): located in, IMP (part of command interneuron) PMID:22213799

Genes annotated directly: is active in, IBA (25):
egl-47, enu-3.2, enu-3.3, enu-3.5, enu-3.6, gur-3, hot-2, hot-3, hot-4, hot-5, hot-8, hot-9, kcnl-1, kcnl-2, kcnl-3, kcnl-4, maph-1.1, maph-1.2, maph-1.3, nape-2, nrsn-1, rab-1, stau-1, tir-1, wrk-1

Further genes annotated to more specific terms (59):
arr-1 atg-13 bec-1 cam-1 cat-2 ccpp-1 dat-1 ddr-1 ddr-2 dmsr-1 egl-36 egl-8 elt-1 fbxl-1 fer-1 flp-14 gcy-12 gcy-28 hmit-1.2 hmit-1.3 ida-1 inx-19 kvs-4 lag-2 lect-2
mak-2 mapk-15 max-2 mec-15 mig-10 mps-1 msi-1 nfyb-1 nfyc-1 pag-3 pat-6 plr-1 ptrn-1 rab-6.1 rab-6.2 rsks-1 selt-1.2 shw-1 shw-3 snet-1 srb-12 srb-13 srb-16 srb-3 srb-5
srx-43 strd-1 tac-1 ttll-11 ttx-3 uev-1 unc-43 vps-52 vps-53

Identifier: GO:0043025
Synonyms: neuron cell body; neuronal cell soma
Parent terms: is a cell body; part of somatodendritic compartment
Child terms with annotated genes: neuronal cell body membrane (14); perikaryon (86)
